Organism: Rattus norvegicus
Source: Rat Genome Database disease ontology annotations
Further genes annotated only to more specific terms: 15367
Evidence codes: ISO sequence orthology

Genes annotated directly (1):
- Il1r2 (interleukin 1 receptor type 2): ISO PMID:25158664

Disease: organ system cancer
A cancer that is classified based on the organ it starts in.
Identifier: DOID:0050686
Parent terms: is a cancer; is a Neoplasms by Site
Child terms with annotated genes: respiratory system cancer (6670); immune system cancer (5207); musculoskeletal system cancer (1924); integumentary system cancer (224); head and neck cancer (1947); breast cancer (7167); endocrine gland cancer (13644); peritoneum cancer (9); cardiovascular cancer (54); reproductive organ cancer (13416); hematologic cancer (5795); nervous system cancer (2646); gastrointestinal system cancer (11405); urinary system cancer (8687); thoracic cancer (4092)
